Angulated muscle fibers
Homo sapiens, Human Phenotype Ontology gene annotations

Normal muscle fibers are polygonal-shaped in cross section, are multinucleated, and have minimal amounts of endomysial connective tissue. In contrast, angulated (also known as angular) muscle fibers have long and narrow vertices (corners) with sharp edges and a pointed tip.

Identifier: HP:0034045
Synonyms: Angular muscle fibers; Angular muscle fibres
Parent terms: is a Abnormal muscle fiber morphology

Genes with this phenotype in their diseases (10):
- RFC4 (replication factor C subunit 4): Morimoto-Ryu-Malicdan neuromuscular syndrome (OMIM:621010, 1/1)
- TRIP4 (thyroid hormone receptor interactor 4): congenital muscular dystrophy-respiratory failure-skin abnormalities-joint hyperlaxity syndrome (OMIM:617066, 1/3)
- SPTLC1 (serine palmitoyltransferase long chain base subunit 1): amyotrophic lateral sclerosis 27, juvenile (OMIM:620285, 1/1)
- SMN1 (survival of motor neuron 1, telomeric): spinal muscular atrophy, type IV (OMIM:271150, 1/1)
- ANXA11 (annexin A11): inclusion body myopathy and brain white matter abnormalities (OMIM:619733)
- BAG3 (BAG cochaperone 3): autosomal dominant distal hereditary motor neuronopathy 15 (OMIM:621094, 2/3)
- LRIF1 (ligand dependent nuclear receptor interacting factor 1): facioscapulohumeral muscular dystrophy 3, digenic (OMIM:619477, 1/1)
- GDAP1 (ganglioside induced differentiation associated protein 1): Charcot-Marie-Tooth disease recessive intermediate A (OMIM:608340, 1/2)
- PABPN1 (poly(A) binding protein nuclear 1): Oculopharyngeal muscular dystrophy (ORPHA:270, frequent)
- TPM2 (tropomyosin 2): congenital myopathy 23 (OMIM:609285, 2/7)
